Compound: Estradiol 17-O-sulfamate
Species: Homo sapiens
Database: Probes & Drugs

Targets (4):
- CA1 (carbonic anhydrase 1): biochemical pActivity 7.82
- CA2 (carbonic anhydrase 2): biochemical pActivity 7.89
- CA9 (carbonic anhydrase 9): biochemical pActivity 7.5
- STS (steroid sulfatase): biochemical pActivity 5.3
